# double-strand break repair via classical nonhomologous end joining

Organism: Homo sapiens
Source: miEAA, miRPathDB GO Biological process mature

microRNAs (1):
- hsa-miR-100-5p
